Set: ARMCX3-AS1
Species: Homo sapiens
Database: Enrichr library lncHUB lncRNA Co-Expression
Set type: genes whose expression correlates most with the named gene across public RNA-seq samples
Resource: https://amp.pharm.mssm.edu/lnchub/

Genes (100):
- AFAP1L2 (actin filament associated protein 1 like 2)
- AFF1 (ALF transcription elongation factor 1)
- APH1B (aph-1B gamma-secretase subunit)
- APLP2 (amyloid beta precursor like protein 2)
- ARMCX2 (armadillo repeat containing X-linked 2)
- ARMCX3 (armadillo repeat containing X-linked 3)
- ARMCX6 (armadillo repeat containing X-linked 6)
- ATP13A4 (ATPase 13A4)
- BHLHE41 (basic helix-loop-helix family member e41)
- BMAL1 (basic helix-loop-helix ARNT like 1)
- C1orf115 (chromosome 1 open reading frame 115)
- C22orf39 (chromosome 22 open reading frame 39)
- CADM1 (cell adhesion molecule 1)
- CCNI (cyclin I)
- CERT1 (ceramide transporter 1)
- CHD4 (chromodomain helicase DNA binding protein 4)
- CITED1 (Cbp/p300 interacting transactivator with ED-rich tail 1)
- COL8A1 (collagen type VIII alpha 1 chain)
- CRYGN (crystallin gamma N)
- CTNNAL1 (catenin alpha like 1)
- CTSB (cathepsin B)
- DAPK2 (death associated protein kinase 2)
- DCSTAMP (dendrocyte expressed seven transmembrane protein)
- DOCK3 (dedicator of cytokinesis 3)
- DOCK9 (dedicator of cytokinesis 9)
- DTX4 (deltex E3 ubiquitin ligase 4)
- ECRG4 (ECRG4 augurin precursor)
- ENTPD1 (ectonucleoside triphosphate diphosphohydrolase 1)
- EXOC6 (exocyst complex component 6)
- FRMD3 (FERM domain containing 3)
- GABRB2 (gamma-aminobutyric acid type A receptor subunit beta2)
- GOLM2 (golgi membrane protein 2)
- GRAMD2B (GRAM domain containing 2B)
- HEG1 (heart development protein with EGF like domains 1)
- HIRA (histone cell cycle regulator)
- IKZF4 (IKAROS family zinc finger 4)
- ITGA9 (integrin subunit alpha 9)
- JADE1 (jade family PHD finger 1)
- KCNJ16 (potassium inwardly rectifying channel subfamily J member 16)
- KIAA1217 (KIAA1217)
- LCA5 (lebercilin LCA5)
- LMBRD1 (LMBR1 domain containing 1)
- LONRF2 (LON peptidase N-terminal domain and ring finger 2)
- LTBP3 (latent transforming growth factor beta binding protein 3)
- MEGF9 (multiple EGF like domains 9)
- MGAT4C (MGAT4 family member C)
- MUC15 (mucin 15, cell surface associated)
- NOD1 (nucleotide binding oligomerization domain containing 1)
- NPC2 (NPC intracellular cholesterol transporter 2)
- NPNT (nephronectin)
- NR1D2 (nuclear receptor subfamily 1 group D member 2)
- OR4D6 (olfactory receptor family 4 subfamily D member 6)
- PDE5A (phosphodiesterase 5A)
- PDP2 (pyruvate dehydrogenase phosphatase catalytic subunit 2)
- PJA2 (praja ring finger ubiquitin ligase 2)
- PLPP3 (phospholipid phosphatase 3)
- PRKAR1A (protein kinase cAMP-dependent type I regulatory subunit alpha)
- PROS1 (protein S)
- PRRG1 (proline rich and Gla domain 1)
- PTPRM (protein tyrosine phosphatase receptor type M)
- RAB27A (RAB27A, member RAS oncogene family)
- RASA1 (RAS p21 protein activator 1)
- RCBTB1 (RCC1 and BTB domain containing protein 1)
- RNF146 (ring finger protein 146)
- RTL4 (retrotransposon Gag like 4)
- RTL5 (retrotransposon Gag like 5)
- RXRG (retinoid X receptor gamma)
- SBF2 (SET binding factor 2)
- SERINC1 (serine incorporator 1)
- SH3BGRL2 (SH3 domain binding glutamate rich protein like 2)
- SHE (Src homology 2 domain containing E)
- SHROOM4 (shroom family member 4)
- SLC17A5 (solute carrier family 17 member 5)
- SLC27A6 (solute carrier family 27 member 6)
- SLC41A1 (solute carrier family 41 member 1)
- SLC5A3 (solute carrier family 5 member 3)
- SNX1 (sorting nexin 1)
- SNX5 (sorting nexin 5)
- SPRING1 (SREBF pathway regulator in golgi 1)
- ST3GAL5 (ST3 beta-galactoside alpha-2,3-sialyltransferase 5)
- STX12 (syntaxin 12)
- TCERG1L (transcription elongation regulator 1 like)
- TCTN3 (tectonic family member 3)
- TG (thyroglobulin)
- TMEM184C (transmembrane protein 184C)
- TMEM245 (transmembrane protein 245)
- TOR1AIP1 (torsin 1A interacting protein 1)
- TRAK2 (trafficking kinesin protein 2)
- TRPC5 (transient receptor potential cation channel subfamily C member 5)
- TSC22D1 (TSC22 domain family member 1)
- TSHR (thyroid stimulating hormone receptor)
- TSPYL1 (TSPY like 1)
- UBQLN2 (ubiquilin 2)
- VSTM4 (V-set and transmembrane domain containing 4)
- WDR86 (WD repeat domain 86)
- XPC (XPC complex subunit, DNA damage recognition and repair factor)
- ZBTB4 (zinc finger and BTB domain containing 4)
- ZC2HC1A (zinc finger C2HC-type containing 1A)
- ZDHHC2 (zDHHC palmitoyltransferase 2)
- ZNF430 (zinc finger protein 430)
